Organism: Homo sapiens
Source: miEAA, GO Annotations indirect mature

microRNAs (40):
- hsa-miR-6086
- hsa-miR-3192-5p
- hsa-miR-3924
- hsa-miR-5011-5p
- hsa-miR-410-3p
- hsa-miR-6134
- hsa-miR-550b-3p
- hsa-miR-369-3p
- hsa-miR-6851-5p
- hsa-miR-7847-3p
- hsa-miR-1247-3p
- hsa-miR-877-5p
- hsa-miR-423-5p
- hsa-miR-4422
- hsa-miR-548z
- hsa-miR-5689
- hsa-miR-374a-5p
- hsa-miR-190a-3p
- hsa-miR-1277-5p
- hsa-miR-5692c
- hsa-miR-5580-3p
- hsa-miR-548ac
- hsa-miR-6880-5p
- hsa-miR-513a-3p
- hsa-miR-6799-5p
- hsa-miR-5692b
- hsa-miR-484
- hsa-miR-377-5p
- hsa-miR-548e-5p
- hsa-miR-548d-3p
- hsa-miR-548h-3p
- hsa-miR-183-5p
- hsa-miR-513c-3p
- hsa-miR-3606-3p
- hsa-miR-627-3p
- hsa-miR-548bb-3p
- hsa-miR-1305
- hsa-miR-374b-5p
- hsa-miR-218-5p
- hsa-miR-3689d

microRNA set: regulation of miRNA metabolic process (GO:2000628)
